Organism: Homo sapiens
Source: SMPDB, Enrichment Map gene sets

Genes (4):
NTPCR, SLC19A2, THTPA, TPK1

Pathway: Thiamine Metabolism
Identifier: SMP0000076
